SIN3 histone deacetylase complex subunits
Homo sapiens, HGNC gene groups

Mammalian genomes encode two homologs of SIN3 (SIN3A/B), which associate individually with HDAC1 and HDAC2, RBBP4 and RBBP7, SDS3, and the SIN3-associated proteins SAP18 and SAP30 to form the core SIN3 complex. Different studies have identified additional interaction partners including MeCP2 (methyl-CpG-binding protein), RBP1 (RB-binding protein), BRMS1 (breast cancer metastasis suppressor), ING1/2 (inhibitor of growth), SAP25, SAP130, and SAP180, as well as the histone demethylase RBP2/KDM5A (Hayakawa and Nakayama, 2011 and Kadamb et al., 2013). References: PMID:32294434, PMID:11784859, PMID:11909966, PMID:20142042.

Identifier: HGNC group 1306
Parent terms: subgroup of Class I HDAC complexes

Members (10):
- HDAC1 (histone deacetylase 1)
- HDAC2 (histone deacetylase 2)
- RBBP4 (RB binding protein 4, chromatin remodeling factor)
- RBBP7 (RB binding protein 7, chromatin remodeling factor)
- SAP18 (Sin3A associated protein 18)
- SAP30 (Sin3A associated protein 30)
- SAP30L (SAP30 like)
- SIN3A (SIN3 transcription regulator family member A)
- SIN3B (SIN3 transcription regulator family member B)
- SUDS3 (SIN3A corepressor complex component SDS3)
